GO term: cGMP binding
Species: Sus scrofa
Database: Gene Ontology annotations
Description: Binding to cGMP, the nucleotide cyclic GMP (guanosine 3',5'-cyclophosphate).
Identifier: GO:0030553
Synonyms: 3',5' cGMP binding; 3',5'-cGMP binding; cyclic GMP binding
Parent terms: is a cyclic nucleotide binding; is a guanyl ribonucleotide binding; is a anion binding
Aspect: molecular function
Evidence codes: IBA biological aspect of ancestor; IEA electronic annotation; ISS sequence or structural similarity

Genes annotated directly (6):
- CNGA2 (cyclic nucleotide gated channel subunit alpha 2): enables, IBA
- CNGA3 (cyclic nucleotide gated channel subunit alpha 3): enables, IBA; IEA
- CNGA4 (cyclic nucleotide gated channel subunit alpha 4): enables, IBA
- CNGB1 (cyclic nucleotide gated channel subunit beta 1): enables, IBA
- CNGB3 (cyclic nucleotide gated channel subunit beta 3): enables, IBA; IEA
- PDE2A (phosphodiesterase 2A): enables, ISS

Genes annotated directly: enables, IEA (4):
- PDE6G (phosphodiesterase 6G)
- PDE6H (phosphodiesterase 6H)
- PDE11A (phosphodiesterase 11A)
- CNGA1 (cyclic nucleotide gated channel subunit alpha 1)
